Organism: Macaca mulatta
Source: Gene Ontology annotations
Aspect: biological process
Evidence codes: IEA electronic annotation; ISS sequence or structural similarity

Genes annotated directly (1):
- IL6 (interleukin 6): involved in, ISS

Genes annotated directly: involved in, IEA (4):
BLOC1S6, CRY1, CRY2, GCG

Further genes annotated to more specific terms (6):
FN1, FNDC5, ITGA5, PERM1, PPARGC1A, RYR2

GO term: response to activity
Any process that results in a change in state or activity of a cell or an organism (in terms of movement, secretion, enzyme production, gene expression, etc.) as a result of an activity stimulus.
Identifier: GO:0014823
Parent terms: is a response to stimulus
Child terms with annotated genes: response to muscle activity (6)
